Relations of Homo sapiens KDF1 in curated interaction databases, through Pathway Commons

KDF1 interacts with ABCF2 (BioGRID) [PMID 32239614]; ACACA (BioGRID) [PMID 32239614]; AKAP17A (BioGRID) [PMID 32239614]; ALDH18A1 (BioGRID) [PMID 32239614]; AMOT (BioGRID) [PMID 32239614]; ANAPC1 (BioGRID) [PMID 32239614]; AQR (BioGRID) [PMID 32239614]; ARID5A (IntAct/BioGRID) [PMID 32296183]; ATPAF1 (BioGRID) [PMID 33961781]; ATXN2 (BioGRID) [PMID 32239614]; AVPR1A (BIND) [PMID 16511036]; BRD1 (BioGRID) [PMID 32239614]; CARM1 (BioGRID) [PMID 32239614]; CBS (BioGRID) [PMID 32239614]; CCDC91 (BioGRID) [PMID 32239614]; CCNT1 (BioGRID) [PMID 32239614]; CCT3 (BioGRID) [PMID 32239614]; CDC45 (BioGRID) [PMID 32239614]; CDH1 (BioGRID) [PMID 25468996]; CDK11A (BioGRID) [PMID 32239614]; CEPT1 (BioGRID) [PMID 32239614]; CHUK (BioGRID) [PMID 32239614]; CIP2A (BioGRID) [PMID 32239614]; CKAP4 (BioGRID) [PMID 32239614]; COPA (BioGRID) [PMID 32239614].
KDF1 interacts with CPSF6 (BioGRID) [PMID 32239614]; CSNK2A1 (BioGRID) [PMID 32239614]; CTBP1 (BioGRID) [PMID 32239614]; CTPS1 (BioGRID) [PMID 32239614]; CYFIP1 (BioGRID) [PMID 32239614]; DCAF7 (BioGRID) [PMID 32239614]; DDX1 (BioGRID) [PMID 32239614]; DDX50 (BioGRID) [PMID 32239614]; DHX15 (BioGRID) [PMID 32239614]; DHX30 (BioGRID) [PMID 32239614]; DHX40 (BioGRID) [PMID 32239614]; DHX9 (BioGRID) [PMID 32239614]; DIS3 (BioGRID) [PMID 32239614]; DNAAF5 (BioGRID) [PMID 32239614]; DNAJA1 (BioGRID) [PMID 32239614]; DNAJB11 (BioGRID) [PMID 32239614]; DNAJC10 (BioGRID) [PMID 32239614]; EFTUD2 (BioGRID) [PMID 32239614]; EIF3C (BioGRID) [PMID 32239614]; ELP1 (BioGRID) [PMID 32239614]; FAM120A (BioGRID) [PMID 32239614]; FBLL1 (BioGRID) [PMID 32239614]; FBRS (BioGRID) [PMID 32239614]; FIP1L1 (BioGRID) [PMID 32239614]; GART (BioGRID) [PMID 32239614].
KDF1 interacts with GFPT1 (BioGRID) [PMID 32239614]; GNE (BioGRID) [PMID 32239614]; GPHN (BioGRID) [PMID 32239614]; GPR50 (BioGRID) [PMID 32239614]; GTPBP4 (BioGRID) [PMID 32239614]; HIVEP1 (BioGRID) [PMID 32296183]; HNRNPF (BioGRID) [PMID 32239614]; HNRNPL (BioGRID) [PMID 32239614]; HRAS (BioGRID) [PMID 30639242]; IKBKB (BioGRID) [PMID 32239614]; IQSEC1 (BioGRID) [PMID 32239614]; IRS4 (BioGRID) [PMID 32239614]; JPH1 (BioGRID) [PMID 32239614]; KRAS (BioGRID) [PMID 30639242]; LARP7 (BioGRID) [PMID 32239614]; LARS2 (BioGRID) [PMID 32239614]; LIMD1 (BioGRID) [PMID 32239614]; MAP4K4 (BioGRID) [PMID 32239614]; MAPRE2 (BioGRID) [PMID 32239614]; MATR3 (BioGRID) [PMID 32239614]; MCM2 (BioGRID) [PMID 32239614]; MCM6 (BioGRID) [PMID 32239614]; MCM7 (BioGRID) [PMID 32239614]; MCOLN3 (BioGRID) [PMID 32239614]; MED23 (BioGRID) [PMID 32239614].
KDF1 interacts with MEPCE (BioGRID) [PMID 32239614]; MFN2 (BioGRID) [PMID 32239614]; MIPOL1 (IntAct/BioGRID) [PMID 32296183]; MLYCD (BioGRID) [PMID 33961781]; MYH15 (BioGRID) [PMID 32239614]; MYO1C (BioGRID) [PMID 32239614]; NAA40 (BioGRID) [PMID 32239614]; NCAPD3 (BioGRID) [PMID 32239614]; NCAPH (BioGRID) [PMID 32239614]; NDUFS1 (BioGRID) [PMID 32239614]; NDUFS2 (BioGRID) [PMID 32239614]; NDUFS3 (BioGRID) [PMID 32239614]; NFX1 (BioGRID) [PMID 32239614]; NKRF (BioGRID) [PMID 32239614]; NOL6 (BioGRID) [PMID 32239614]; NSUN2 (BioGRID) [PMID 32239614]; NUFIP2 (BioGRID) [PMID 32239614]; ODR4 (BioGRID) [PMID 33961781]; OSBPL3 (BioGRID) [PMID 32239614]; OTUD4 (BioGRID) [PMID 32239614]; PC (BioGRID) [PMID 32239614]; PCBP1 (BioGRID) [PMID 32239614]; PCBP2 (BioGRID) [PMID 32239614]; PFKL (BioGRID) [PMID 32239614]; PFKM (BioGRID) [PMID 32239614].
KDF1 interacts with PFKP (BioGRID) [PMID 32239614]; PHF6 (BioGRID) [PMID 32239614]; POP1 (BioGRID) [PMID 32239614]; POU6F2 (IntAct/BioGRID) [PMID 32296183]; PPIL4 (BioGRID) [PMID 32239614]; PPM1B (BioGRID) [PMID 32239614]; PRDX4 (BioGRID) [PMID 32239614]; PRKCI (BioGRID) [PMID 32239614]; PRKDC (BioGRID) [PMID 32239614]; PRPF40A (BioGRID) [PMID 32239614]; PRPF6 (BioGRID) [PMID 32239614]; PRPF8 (BioGRID) [PMID 32239614]; PRPS1 (BioGRID) [PMID 32239614]; PSPC1 (BioGRID) [PMID 32239614]; PUM1 (BioGRID) [PMID 32239614]; RAN (BioGRID) [PMID 32239614]; RANBP10 (BioGRID) [PMID 32239614]; RANBP2 (BioGRID) [PMID 32239614]; RBM14 (BioGRID) [PMID 32239614]; RBM15 (BioGRID) [PMID 32239614]; RBM25 (BioGRID) [PMID 32239614]; RBM27 (BioGRID) [PMID 32239614]; RBM33 (BioGRID) [PMID 32239614]; RGPD4 (BioGRID) [PMID 32239614]; RNF20 (BioGRID) [PMID 32239614].
KDF1 interacts with RPL13 (BioGRID) [PMID 32239614]; RPL14 (BioGRID) [PMID 32239614]; RPL15 (BioGRID) [PMID 32239614]; RPL18 (BioGRID) [PMID 32239614]; RPL3 (BioGRID) [PMID 32239614]; RPL4 (BioGRID) [PMID 32239614]; RPL7 (BioGRID) [PMID 32239614]; RPL8 (BioGRID) [PMID 32239614]; RPN1 (BioGRID) [PMID 32239614]; RRAGD (BioGRID) [PMID 33961781]; RRP12 (BioGRID) [PMID 32239614]; RTRAF (BioGRID) [PMID 32239614]; SEC16A (BioGRID) [PMID 32239614]; SEC24B (BioGRID) [PMID 32239614]; SENP1 (BioGRID) [PMID 32239614]; SERPINH1 (BioGRID) [PMID 32239614]; SF3B3 (BioGRID) [PMID 32239614]; SFPQ (BioGRID) [PMID 32239614]; SIN3A (BioGRID) [PMID 32239614]; SLC16A1 (BioGRID) [PMID 32239614]; SLC25A11 (BioGRID) [PMID 32239614]; SLC25A13 (BioGRID) [PMID 32239614]; SLC25A3 (BioGRID) [PMID 32239614]; SLC25A5 (BioGRID) [PMID 32239614]; SLC25A6 (BioGRID) [PMID 32239614].
KDF1 interacts with SMAD4 (BioGRID) [PMID 32239614]; SMARCA5 (BioGRID) [PMID 32239614]; SMC4 (BioGRID) [PMID 32239614]; SNRNP200 (BioGRID) [PMID 32239614]; STUB1 (BioGRID) [PMID 32239614]; SUPT16H (BioGRID) [PMID 32239614]; TARS2 (BioGRID) [PMID 32239614]; TCP1 (BioGRID) [PMID 32239614]; TENT4B (BioGRID) [PMID 32239614]; THOC2 (BioGRID) [PMID 32239614]; TRA2A (BioGRID) [PMID 32239614]; TRAP1 (BioGRID) [PMID 32239614]; TRMT1L (BioGRID) [PMID 32239614]; TTF2 (BioGRID) [PMID 32239614]; TUFM (BioGRID) [PMID 32239614]; U2SURP (BioGRID) [PMID 32239614]; UBB (BioGRID) [PMID 32239614]; UBR3 (BioGRID) [PMID 33961781]; UFSP2 (BioGRID) [PMID 33961781]; UQCRC2 (BioGRID) [PMID 32239614]; USP7 (BioGRID) [PMID 32239614]; USP9X (BioGRID) [PMID 32239614]; WAPL (BioGRID) [PMID 32239614]; WDR33 (BioGRID) [PMID 32239614]; WDR6 (BioGRID) [PMID 32239614].
KDF1 interacts with WRNIP1 (BioGRID) [PMID 32239614]; XIAP (BioGRID) [PMID 33961781]; XRN1 (BioGRID) [PMID 32239614]; XRN2 (BioGRID) [PMID 32239614]; YLPM1 (BioGRID) [PMID 32239614]; YTHDC2 (BioGRID) [PMID 32239614]; ZC3HAV1L (BioGRID) [PMID 32239614]; ZKSCAN8 (BioGRID) [PMID 32239614]; ZNF24 (BioGRID) [PMID 32239614]; ZNF281 (BioGRID) [PMID 32239614]; ZNF326 (BioGRID) [PMID 32239614]; ZNF629 (BioGRID) [PMID 32239614]; ZNF664 (BioGRID) [PMID 32239614]; ZNF701 (BioGRID) [PMID 32239614]; ZNF768 (BioGRID) [PMID 32239614]; ZNF771 (BioGRID) [PMID 32239614]; ZNF791 (BioGRID) [PMID 32239614].